TIMM22 (Homo sapiens): relations recorded in curated interaction databases

TIMM22 interacts with AGK (BioGRID) [PMID 28712724]; CYSRT1 (IntAct/BioGRID) [PMID 32296183]; ELAVL1 (BioGRID) [PMID 19322201]; MAX (BIND) [PMID 12808131]; MOV10 (BioGRID) [PMID 22658674]; MYC (BIND) [PMID 12808131]; PDCD6 (HPRD) [PMID 11591653]; REEP4 (IntAct/BioGRID) [PMID 32296183]; TAF1 (BIND) [PMID 12808131]; TIMM10 (IntAct/HPRD) [PMID 14726512]; TIMM10B (IntAct/HPRD) [PMID 14726512]; TIMM9 (IntAct/HPRD) [PMID 14726512]; TMEM14B (IntAct/BioGRID) [PMID 32296183]; TOP3B (BioGRID) [PMID 35748872].
TIMM22 is in a complex with AGK (IntAct) [PMID 14681455, 32901109]; TIMM10 (IntAct) [PMID 14681455, 32901109]; TIMM29 (IntAct) [PMID 14681455, 32901109]; TIMM9 (IntAct) [PMID 14681455, 32901109]; TRMT10B (IntAct) [PMID 14681455, 32901109].